opsonization
Mus musculus, Gene Ontology annotations

The process in which a microorganism (or other particulate material) is rendered more susceptible to phagocytosis by coating with an opsonin, a blood serum protein such as a complement component or antibody.

Identifier: GO:0008228
Parent terms: is a immune effector process
Regulates: positively regulates phagocytosis, recognition
Aspect: biological process
Evidence codes: IC inferred by curator; IDA direct assay; IEA electronic annotation; IMP mutant phenotype; ISO sequence orthology; ISS sequence or structural similarity

Genes annotated directly (8):
- C3 (complement component 3): involved in, ISS; ISO
- Cd47 (CD47 antigen (Rh-related antigen, integrin-associated signal transducer)): acts upstream of or within, IDA PMID:14634079
- Cfh (complement component factor h): acts upstream of or within, IDA PMID:25768663
- Gzmk (granzyme K): acts upstream of or within, ISO | involved in, ISS; IEA; ISO
- Lbp (lipopolysaccharide binding protein): involved in, IC
- Ptx3 (pentraxin related gene): acts upstream of or within, IMP PMID:14726497
- Sftpd (surfactant associated protein D): involved in, ISO
- Spon2 (spondin 2, extracellular matrix protein): acts upstream of or within, IDA (occurs in macrophage) PMID:14691481; IMP (occurs in macrophage) PMID:14691481

Genes annotated directly: acts upstream of or within, ISO (8):
C1rb, C1s1, C1ra, C2, C1s2, Mbl2, Masp1, Masp2
